RNA polymerase II core promoter sequence-specific DNA binding
Sus scrofa, Gene Ontology annotations

Binding to a DNA sequence that is part of the core promoter of a RNA polymerase II-transcribed gene.

Identifier: GO:0000979
Parent terms: is a RNA polymerase II transcription regulatory region sequence-specific DNA binding; is a core promoter sequence-specific DNA binding
Aspect: molecular function
Evidence codes: IBA biological aspect of ancestor; IEA electronic annotation; ISS sequence or structural similarity

Genes annotated directly (3):
- GTF2A1 (general transcription factor IIA subunit 1): enables, IBA; IEA
- GTF2A1L (general transcription factor IIA subunit 1 like): enables, IBA
- STAT1 (signal transducer and activator of transcription 1): enables, ISS

Genes annotated directly: enables, IEA (7):
SLC2A12, RELA, POU2F1, H2AZ1, GBX2, RFX7, GTF2B
